TLX1::NFIC (human)
Homo sapiens, Enrichr library TRANSFAC and JASPAR PWMs

Set type: genes with a predicted binding motif of a transcription factor near the promoter
Resource: http://jaspar.genereg.net/html/DOWNLOAD/

Genes (39):
ATP6V1G2-DDX39B, BRD2, C6orf132, CYP21A2, DDX39B, EHMT2, FCGR1BP, FLOT1, GNL1, GPHRB, GTPBP6, HCG26, HCP5, HLA-E, LINC00685, LOC401242, LSM2, MILR1, MIR3648-1, MIR3687, NBPF14, NEU1, PRRC2A, REXO1L1P, REXO1L2P,
RFLNB, RNF39, RPL7A, SLC25A26, SSR4, TCF19, TNF, TNXB, TOP2A, TRIM26, TRIM40, VARS1, WASHC2A, ZFP57
